Organism: Homo sapiens
Source: miEAA, miRTarBase mature

microRNAs (2):
- hsa-miR-335-5p
- hsa-miR-34a-5p

microRNA set: CD27
